Organism: Mus musculus
Source: miEAA, GO Annotations indirect mature

microRNAs (16):
- mmu-miR-466i-5p
- mmu-miR-124-3p
- mmu-miR-466d-5p
- mmu-miR-155-5p
- mmu-miR-301b-3p
- mmu-miR-466l-5p
- mmu-miR-17-5p
- mmu-miR-21a-5p
- mmu-miR-335-5p
- mmu-miR-466k
- mmu-miR-425-5p
- mmu-miR-26a-5p
- mmu-miR-30e-5p
- mmu-miR-20a-5p
- mmu-miR-290a-5p
- mmu-miR-292a-5p

microRNA set: negative regulation of myofibroblast differentiation (GO:1904761)
